microRNA set: Smap1
Species: Mus musculus
Database: miEAA, miRTarBase mature

microRNAs (3):
- mmu-miR-124-3p
- mmu-miR-301b-3p
- mmu-miR-30e-5p
